# oxidoreductase activity, acting on single donors with incorporation of molecular oxygen

Organism: Candidozyma auris
Source: Gene Ontology annotations
Aspect: molecular function
Evidence codes: IEA electronic annotation

Catalysis of an oxidation-reduction (redox) reaction in which hydrogen or electrons are transferred from one donor, and molecular oxygen is incorporated into a donor.

Genes annotated directly (2):
- B9J08_000716: enables, IEA
- CJI97_005598: enables, IEA

Further genes annotated to more specific terms (10):
- B9J08_003121
- B9J08_003702
- CJI97_005386
- CJI97_005185
- CJI97_002744
- B9J08_002692
- B9J08_005516
- B9J08_005302
- CJI97_003777
- CJI97_003193

Identifier: GO:0016701
Parent terms: is a oxidoreductase activity
Child terms with annotated genes: oxidoreductase activity, acting on single donors with incorporation of molecular oxygen, incorporation of two atoms of oxygen (7); oxidoreductase activity, acting on single donors with incorporation of molecular oxygen, incorporation of one atom of oxygen (internal monooxygenases or internal mixed function oxidases) (2); inositol oxygenase activity (2)
